GO term: retinol transmembrane transporter activity
Species: Rattus norvegicus
Database: Gene Ontology annotations
Description: Enables the transfer of retinol from one side of a membrane to the other. Retinol is vitamin A1, 2,6,6-trimethyl-1-(9'-hydroxy-3',7'-dimethylnona-1',3',5',7'-tetraenyl)cyclohex-1-ene, one of the three components that makes up vitamin A.
Identifier: GO:0034632
Synonyms: vitamin A1 transporter activity
Parent terms: is a alcohol transmembrane transporter activity; is a vitamin transmembrane transporter activity; is a lipid transmembrane transporter activity
Aspect: molecular function
Evidence codes: IEA electronic annotation; ISO sequence orthology; ISS sequence or structural similarity

Genes annotated directly (3):
- Rbp4 (retinol binding protein 4): enables, IEA
- Stra6 (signaling receptor and transporter of retinol STRA6): enables, IEA; ISS; ISO
- Stra6l (STRA6-like): enables, IEA
